Organism: Homo sapiens
Source: DisGeNET, all sources
Class: Neoplastic Process

Score 0.3 or more (1):
PRKAR1A

Score below 0.1, mostly text-mined (14):
- MEN1 (menin 1)
- CALCA (calcitonin related polypeptide alpha)
- RUNX1T1 (RUNX1 partner transcriptional co-repressor 1)
- CDKN1B (cyclin dependent kinase inhibitor 1B)
- CGA (glycoprotein hormones, alpha polypeptide)
- CHGA (chromogranin A)
- FN1 (fibronectin 1)
- GAST (gastrin)
- IGFBP3 (insulin like growth factor binding protein 3)
- PTH (parathyroid hormone)
- RET (ret proto-oncogene)
- ADAM17 (ADAM metallopeptidase domain 17)
- QRSL1 (glutaminyl-tRNA amidotransferase subunit QRSL1)
- CDC73 (cell division cycle 73)

Disease: Endocrine Gland Neoplasms
UMLS: C0014132
